NR2C1 (Homo sapiens): relations recorded in MSigDB transcription factor motif sets

NR2C1 has its expression controlled by E4F1; ESRRA; HNF4A; NR2F2; NRF1; PITX2; PPARA; PPARG.